Set: MP_ABNORMAL_HIPPOCAMPUS_GRANULE_CELL_MORPHOLOGY
Species: Mus musculus
Database: MSigDB 2026.2.Mm, Mammalian Phenotype Ontology
Description: any structural anomaly of the small neurons of the hippocampal granule cell layer
Exact source: MP:0009938

Members (15):
Atp1a3 Camk2a Cdk5r1 Hivep2 Mir124a-1 Mir124a-1hg Nedd9 Neurod1 Pten Rbfox3 Rnf19a Scn1a Tmem108 Ywhaz Zfp521
